GO term: S-nitrosoglutathione reductase (NADH) activity
Species: Arabidopsis thaliana
Database: Gene Ontology annotations
Description: Catalysis of the reaction: S-nitrosoglutathione + NADH + H+ = S-(hydroxysulfenamide)glutathione + NAD+.
Identifier: GO:0080007
Parent terms: is a oxidoreductase activity, acting on the CH-OH group of donors, NAD or NADP as acceptor
Aspect: molecular function
Evidence codes: EXP inferred from experiment; IEA electronic annotation; IMP mutant phenotype

Genes annotated directly (1):
- HOT5 (GroES-like zinc-binding dehydrogenase family protein): enables, IMP PMID:18326829; EXP PMID:38308388; IEA
